# PMC6483993-41598 2019 42990 MOESM3 ESM.xlsx-DYRK1A HCIs-Unnamed 4 DYRK1A

Organism: Homo sapiens
Source: Enrichr library Rummagene kinases
Set type: gene sets mined from supplementary tables of open-access papers
Resource: https://rummagene.com/

Genes (12):
- DCHS1 (dachsous cadherin-related 1)
- GLCCI1 (glucocorticoid induced 1)
- LZTS2 (leucine zipper tumor suppressor 2)
- LZTS3 (leucine zipper tumor suppressor family member 3)
- NUP107 (nucleoporin 107)
- NUP214 (nucleoporin 214)
- NUP98 (nucleoporin 98 and 96 precursor)
- POM121 (POM121 transmembrane nucleoporin)
- POM121B (POM121 transmembrane nucleoporin B (pseudogene))
- POM121C (POM121 transmembrane nucleoporin C)
- RNF169 (ring finger protein 169)
- SEC16A (SEC16 homolog A, endoplasmic reticulum export factor)

Study: PMC6483993
